GO term: gated channel activity
Species: Danio rerio
Database: Gene Ontology annotations
Description: Enables the transmembrane transfer of a solute by a channel that opens in response to a specific stimulus.
Identifier: GO:0022836
Parent terms: is a channel activity
Child terms with annotated genes: mechanosensitive monoatomic ion channel activity (8); voltage-gated channel activity (158); ligand-gated channel activity (160); osmolarity-sensing monoatomic cation channel activity (1)
Aspect: molecular function
Evidence codes: IEA electronic annotation

Genes annotated directly (1):
- si:ch73-334d15.4 (si:ch73-334d15.4): enables, IEA

Further genes annotated to more specific terms (282):
abcc4, abcc9, ano10a, ano2a, ano2b, ano6, asic1a, asic1b, asic1c, asic2, asic4a, asic4b, cachd1, cacna1aa, cacna1ab, cacna1ba, cacna1bb, cacna1c, cacna1da, cacna1db, cacna1ea, cacna1eb, cacna1fa, cacna1fb, cacna1g,
cacna1ha, cacna1hb, cacna1ia, cacna1ib, cacna1sa, cacna2d2b, cacna2d3a, cacnb1, cacnb2a, cacnb2b, cacnb3a, cacnb3b, cacng1b, cacng2b, cacng3b, cacng4b, cacng5a, cacng6b, cacng7a, cacng8a, cacng8b, cftr, chrna1, chrna10a, chrna10b,
chrna11, chrna2b, chrna3, chrna4a, chrna8, chrna9a, chrna9b, chrnb1l, chrnb2, chrnb4, chrnb5a, chrnb5b, chrne, chrng, clcn1a, clcn2b, clcn5a, clcn6, cnga1a, cnga1b, cnga2b, cnga3a, cnga3b, cnga4, cngb1a,
cngb3.1, cngb3.2, cngk, gabra1, gabra2a, gabra2b, gabra3, gabra5, gabra6a, gabra6b, gabrb1, gabrb2a, gabrb2b, gabrb3, gabrb4, gabrd, gabrg1, gabrg2, gabrg3, gabrp, gabrr1, gabrr2a, gabrr2b, gabrr3b, gabrz,
gja1b, gjd2b, glra1, glra3, glra4a, glra4b, glrba, gphra, gria2a, gria2b, gria3a, gria3b, gria4b, grid1a, grid1b, grid2, grik1a, grik1b, grik2, grik3, grik4, grik5, grik6, grin1a, grin1b,
grin2aa, grin2ab, grin2ba, grin2bb, grin2ca, grin2cb, grin2da, grin2db, grin3a, grin3ba, grin3bb, hcn1, hcn2b, hcn3, hcn4, hcn4l, hcnl1, htr3a, hvcn1, itpr1a, itpr1b, itpr2, itpr3, kcna10a, kcna10b,
kcna1a, kcna1b, kcna2a, kcna2b, kcna3a, kcna3b, kcna4, kcna5, kcna7, kcnab1a, kcnab1b, kcnab2a, kcnab2b, kcnb1, kcnb2a, kcnb2b, kcnc1b, kcnc3a, kcnc3b, kcnd1, kcnd2, kcnd3, kcne4, kcnf1b, kcng2,
kcng3, kcng4a, kcng4b, kcnh1a, kcnh1b, kcnh2a, kcnh2b, kcnh3, kcnh4b, kcnh5b, kcnh7a, kcnh7b, kcnh8, kcnj10a, kcnj10b, kcnj12a, kcnj12b, kcnj14, kcnj15, kcnj16a, kcnj19a, kcnj19b, kcnj1a.1, kcnj1a.2, kcnj1a.3,
kcnj1a.4, kcnj1a.6, kcnj20, kcnj2b, kcnj3a, kcnj3b, kcnj4, kcnj5, kcnj6, kcnj9, kcnk10b, kcnk12l, kcnk1b, kcnk20, kcnk2b, kcnk3a, kcnk3b, kcnk6, kcnk9, kcnma1a, kcnmb3, kcnn1a, kcnn1b, kcnn2, kcnn3,
kcnn4, kcnq1.1, kcnq1.2, kcnq2a, kcnq2b, kcnq3, kcnq4, kcnq5a, kcnq5b, kcnv1, kcnv2a, kcnv2b, mcoln1a, mcoln3a, mcoln3b, p2rx3a, p2rx3b, p2rx4a, p2rx5, p2rx8, pacc1, panx1b, piezo1, piezo2a, piezo2b,
pkd2, pkd2l1, pycr1a, ryr1a, ryr1b, ryr2a, ryr2b, ryr3, s100p, si:ch211-251b21.1, si:ch211-264f5.8, si:dkey-43k4.5, si:rp71-39b20.4, snap25a, snap25b, tmc1, tmc2a, tmc2b, tmc5, tmem63ba, tmem63bb, tmem63c, tpcn1, trpm2, trpm4a,
trpm4b.1, trpm5, ttyh1, ttyh2l, ttyh3a, ttyh3b, vdac3
